Ubiquitin-like Ligase-Substrate Adaptor Activity (GO:1990756)
Homo sapiens, Enrichr library GO Molecular Function 2026

Set type: genes annotated to a Gene Ontology molecular function
Resource: http://www.geneontology.org/

Genes (149):
- AMBRA1 (autophagy and beclin 1 regulator 1)
- ANKRD9 (ankyrin repeat domain 9)
- APPBP2 (amyloid beta precursor protein binding protein 2)
- ARMC5 (armadillo repeat containing 5)
- ARRDC1 (arrestin domain containing 1)
- ARRDC4 (arrestin domain containing 4)
- ASB1 (ankyrin repeat and SOCS box containing 1)
- ASB11 (ankyrin repeat and SOCS box containing 11)
- ASB7 (ankyrin repeat and SOCS box containing 7)
- ASB9 (ankyrin repeat and SOCS box containing 9)
- AXIN1 (axin 1)
- BTRC (beta-transducin repeat containing E3 ubiquitin protein ligase)
- CCIN (calicin)
- CCNF (cyclin F)
- CDC20 (cell division cycle 20)
- CDK5RAP3 (CDK5 regulatory subunit associated protein 3)
- DAW1 (dynein assembly factor with WD repeats 1)
- DCAF1 (DDB1 and CUL4 associated factor 1)
- DCAF12 (DDB1 and CUL4 associated factor 12)
- DCAF13 (DDB1 and CUL4 associated factor 13)
- DET1 (DET1 partner of COP1 E3 ubiquitin ligase)
- ENC1 (ectodermal-neural cortex 1)
- ERCC8 (ERCC excision repair 8, CSA ubiquitin ligase complex subunit)
- FBXL19 (F-box and leucine rich repeat protein 19)
- FBXL2 (F-box and leucine rich repeat protein 2)
- FBXL4 (F-box and leucine rich repeat protein 4)
- FBXO11 (F-box protein 11)
- FBXO24 (F-box protein 24)
- FBXO28 (F-box protein 28)
- FBXO3 (F-box protein 3)
- FBXO31 (F-box protein 31)
- FBXO32 (F-box protein 32)
- FBXO38 (F-box protein 38)
- FBXO4 (F-box protein 4)
- FBXO42 (F-box protein 42)
- FBXO44 (F-box protein 44)
- FBXO45 (F-box protein 45)
- FBXO46 (F-box protein 46)
- FBXO48 (F-box protein 48)
- FBXO7 (F-box protein 7)
- FBXO9 (F-box protein 9)
- FBXW11 (F-box and WD repeat domain containing 11)
- FBXW7 (F-box and WD repeat domain containing 7)
- FBXW8 (F-box and WD repeat domain containing 8)
- FEM1A (fem-1 homolog A)
- FEM1B (fem-1 homolog B)
- FEM1C (fem-1 homolog C)
- FZR1 (fizzy and cell division cycle 20 related 1)
- GAN (gigaxonin)
- IVNS1ABP (influenza virus NS1A binding protein)
- KBTBD12 (kelch repeat and BTB domain containing 12)
- KBTBD2 (kelch repeat and BTB domain containing 2)
- KBTBD3 (kelch repeat and BTB domain containing 3)
- KBTBD6 (kelch repeat and BTB domain containing 6)
- KBTBD7 (kelch repeat and BTB domain containing 7)
- KBTBD8 (kelch repeat and BTB domain containing 8)
- KCTD13 (potassium channel tetramerization domain containing 13)
- KCTD17 (potassium channel tetramerization domain containing 17)
- KEAP1 (kelch like ECH associated protein 1)
- KIF12 (kinesin family member 12)
- KLHDC1 (kelch domain containing 1)
- KLHDC10 (kelch domain containing 10)
- KLHDC2 (kelch domain containing 2)
- KLHDC3 (kelch domain containing 3)
- KLHL1 (kelch like family member 1)
- KLHL10 (kelch like family member 10)
- KLHL11 (kelch like family member 11)
- KLHL12 (kelch like family member 12)
- KLHL13 (kelch like family member 13)
- KLHL15 (kelch like family member 15)
- KLHL17 (kelch like family member 17)
- KLHL18 (kelch like family member 18)
- KLHL2 (kelch like family member 2)
- KLHL20 (kelch like family member 20)
- KLHL21 (kelch like family member 21)
- KLHL22 (kelch like family member 22)
- KLHL23 (kelch like family member 23)
- KLHL24 (kelch like family member 24)
- KLHL25 (kelch like family member 25)
- KLHL26 (kelch like family member 26)
- KLHL27 (kelch like family member 27)
- KLHL28 (kelch like family member 28)
- KLHL29 (kelch like family member 29)
- KLHL3 (kelch like family member 3)
- KLHL30 (kelch like family member 30)
- KLHL32 (kelch like family member 32)
- KLHL35 (kelch like family member 35)
- KLHL36 (kelch like family member 36)
- KLHL38 (kelch like family member 38)
- KLHL4 (kelch like family member 4)
- KLHL40 (kelch like family member 40)
- KLHL41 (kelch like family member 41)
- KLHL5 (kelch like family member 5)
- KLHL6 (kelch like family member 6)
- KLHL7 (kelch like family member 7)
- KLHL8 (kelch like family member 8)
- KLHL9 (kelch like family member 9)
- LRRC58 (leucine rich repeat containing 58)
- LRRC75A (leucine rich repeat containing 75A)
- LZTR1 (leucine zipper like post translational regulator 1)
- PAQR3 (progestin and adipoQ receptor family member 3)
- PCMTD1 (protein-L-isoaspartate (D-aspartate) O-methyltransferase domain containing 1)
- PDCD6 (programmed cell death 6)
- PEF1 (penta-EF-hand domain containing 1)
- PRAME (PRAME nuclear receptor transcriptional regulator)
- PRAMEF1 (PRAME family member 1)
- PRAMEF10 (PRAME family member 10)
- PRAMEF11 (PRAME family member 11)
- PRAMEF12 (PRAME family member 12)
- PRAMEF13 (PRAME family member 13)
- PRAMEF14 (PRAME family member 14)
- PRAMEF15 (PRAME family member 15)
- PRAMEF17 (PRAME family member 17)
- PRAMEF18 (PRAME family member 18)
- PRAMEF19 (PRAME family member 19)
- PRAMEF2 (PRAME family member 2)
- PRAMEF20 (PRAME family member 20)
- PRAMEF22 (PRAME family member 22)
- PRAMEF25 (PRAME family member 25)
- PRAMEF26 (PRAME family member 26)
- PRAMEF27 (PRAME family member 27)
- PRAMEF33 (PRAME family member 33)
- PRAMEF4 (PRAME family member 4)
- PRAMEF5 (PRAME family member 5)
- PRAMEF6 (PRAME family member 6)
- PRAMEF7 (PRAME family member 7)
- PRAMEF8 (PRAME family member 8)
- PRAMEF9 (PRAME family member 9)
- RAB40A (RAB40A, member RAS oncogene family)
- RAB40B (RAB40B, member RAS oncogene family)
- RAB40C (RAB40C, member RAS oncogene family)
- RHOBTB2 (Rho related BTB domain containing 2)
- SH3BGRL (SH3 domain binding glutamate rich protein like)
- SKP1 (S-phase kinase associated protein 1)
- SKP2 (S-phase kinase associated protein 2)
- SMAD6 (SMAD family member 6)
- SMAD7 (SMAD family member 7)
- SOCS2 (suppressor of cytokine signaling 2)
- SOCS7 (suppressor of cytokine signaling 7)
- SPSB1 (splA/ryanodine receptor domain and SOCS box containing 1)
- SPSB2 (splA/ryanodine receptor domain and SOCS box containing 2)
- SPSB3 (splA/ryanodine receptor domain and SOCS box containing 3)
- SPSB4 (splA/ryanodine receptor domain and SOCS box containing 4)
- TNFAIP1 (TNF alpha induced protein 1)
- TRIM55 (tripartite motif containing 55)
- TRPC4AP (transient receptor potential cation channel subfamily C member 4 associated protein)
- UBR4 (ubiquitin protein ligase E3 component n-recognin 4)
- VHL (von Hippel-Lindau tumor suppressor)
- ZSWIM8 (zinc finger SWIM-type containing 8)
